SIGLEC12 (Homo sapiens): relations recorded in curated interaction databases

SIGLEC12 interacts with ACSF2 (IntAct/BioGRID) [PMID 32296183]; ADIPOQ (IntAct/BioGRID) [PMID 32296183]; AR (BIND) [PMID 16137620]; ATF2 (BIND) [PMID 15546613]; ATP5PF (IntAct/BioGRID) [PMID 32296183]; BLVRA (BIND) [PMID 16137620]; CARM1 (BIND) [PMID 16137620]; CDC6 (BIND) [PMID 16109380]; CDIPT (IntAct/BioGRID) [PMID 32296183]; CLDN11 (BIND) [PMID 15924147]; CLEC4G (IntAct/BioGRID) [PMID 32296183]; CMAS (HPRD) [PMID 11546777]; CREBBP (BIND) [PMID 15829968]; CTNNB1 (BIND) [PMID 15829968]; CTSA (BioGRID) [PMID 32296183]; DNAJC30 (IntAct/BioGRID) [PMID 32296183]; E2F4 (BIND) [PMID 11799067, 15525513, 15782160]; EP300 (BIND) [PMID 16137620]; HMGA1 (BIND) [PMID 15924147]; HSPA5 (IntAct/BioGRID) [PMID 28514442, 33961781]; IL1RL1 (IntAct/BioGRID) [PMID 32296183]; JUN (BIND) [PMID 15546613]; KAT5 (BIND) [PMID 15829968]; MBD3 (BIND) [PMID 14633992]; MCM5 (BIND) [PMID 16109380].
SIGLEC12 interacts with MECP2 (BIND) [PMID 14633992]; MED1 (BIND) [PMID 16137620]; MGST1 (IntAct/BioGRID) [PMID 32296183]; MIA3 (IntAct/BioGRID) [PMID 26186194, 28514442, 33961781]; MTX1 (IntAct/BioGRID) [PMID 28514442, 33961781]; NCOA1 (BIND) [PMID 16137620]; NCOA2 (BIND) [PMID 16137620]; NCOA3 (BIND) [PMID 16137620]; ORC1 (BIND) [PMID 16109380]; ORC2 (BIND) [PMID 15910003, 16109380]; ORC4 (BIND) [PMID 16109380]; PLAA (IntAct/BioGRID) [PMID 28514442, 33961781]; PLPP6 (IntAct/BioGRID) [PMID 32296183]; PLPPR2 (IntAct/BioGRID) [PMID 32296183]; POLR2A (BIND) [PMID 15899964]; PPP4R3A (BioGRID) [PMID 33961781]; PTCH1 (IntAct/BioGRID) [PMID 32296183]; PTPN11 (HPRD) [PMID 11328818]; PTPN6 (HPRD) [PMID 11328818]; RBL2 (BIND) [PMID 15525513]; RUVBL1 (BIND) [PMID 15829968]; SERPINB13 (BIND) [PMID 15829968]; SLC39A11 (IntAct/BioGRID) [PMID 28514442, 33961781]; SP1 (BIND) [PMID 15838506]; TAF1 (BIND) [PMID 15899964, 15988478].
SIGLEC12 interacts with TBP (BIND) [PMID 16137620]; TEX261 (IntAct/BioGRID) [PMID 28514442, 33961781]; TMPRSS4 (IntAct/BioGRID) [PMID 32296183]; TP53 (BIND) [PMID 16009130]; TP73 (BIND) [PMID 15893728]; TUBGCP3 (IntAct/BioGRID) [PMID 28514442, 33961781]; UFSP2 (IntAct/BioGRID) [PMID 28514442, 33961781]; XRCC5 (BIND) [PMID 15910003]; YIPF1 (IntAct/BioGRID) [PMID 32296183].